autosomal recessive spinocerebellar ataxia 25
Rattus norvegicus, Alliance of Genome Resources disease annotations

An autosomal recessive cerebellar ataxia that has material basis in homozygous mutation in the ATG5 gene on chromosome 6q21.

Identifier: DOID:0080259
Synonyms: SCAR25
Parent terms: is a autosomal recessive cerebellar ataxia
Evidence codes: IEA electronic annotation

Associated genes (1):
- Atg5 (autophagy related 5): implicated via orthology, IEA based on ATG5 (Hsa), ATG5 (Sce)
